# GOBP_ENSHEATHMENT_OF_NEURONS

Organism: Homo sapiens
Source: MSigDB 2026.2.Hs, GO biological process

ensheathment of neurons

Members (114):
ABCA2, ABCD1, ABCD2, ACER3, ACSBG1, ADGRG6, AMIGO1, ANK2, ARHGEF10, B4GALT5, B4GALT6, BCAS1, CADM4, CD9, CDK18, CFH, CLDN5, CLU, CMTM8, CNP, CNTN1, CNTNAP1, CST7, CXCR4, DAG1,
DEGS1, DHH, DICER1, EGR2, EIF2AK3, EIF2B2, EIF2B4, EIF2B5, EPB41L3, ERBB3, FA2H, GAL3ST1, GPC1, GPM6B, GRB2, HES5, HRAS, HYCC1, IGF1, ITGAX, JAM2, KIF14, KLK6, LGI4, LPAR1,
LPIN1, MAG, MAL, MAL2, MALL, MAP2K1, MAPK1, MAPK3, MARVELD1, MBP, MIOS, MIR26A1, MPZ, MYOC, MYRF, NCMAP, NDRG1, NF1, NFASC, NKX6-2, NRDC, NSUN5, OLIG2, PALS1, PARD3,
PI4KA, PLEC, PLLP, PLP1, PMP22, POU3F1, PPARD, PRX, PTEN, PTN, PTPRZ1, QKI, RAF1, RARA, RNF10, RNF220, S100B, SBF2, SCN2A, SCN8A, SELENOI, SIRT2, SKI, SLC8A3, SOD1,
SOS1, SOX10, TENM4, TGFB1, TMEM163, TMEM98, TNF, TNFRSF1B, TNFRSF21, TPPP, UGT8, ZNF24, ZNF488, ZPR1

Exact source: GO:0007272
